Pseudomonas Infections
Homo sapiens, Enrichr library DisGeNET

Set type: genes associated with a disease
Resource: https://www.disgenet.org

Genes (10):
- PRTN3 (proteinase 3)
- VIM (vimentin)
- IMPA1 (inositol monophosphatase 1)
- MIF (macrophage migration inhibitory factor)
- CMPK1 (cytidine/uridine monophosphate kinase 1)
- SLC9A3 (solute carrier family 9 member A3)
- DCTN4 (dynactin subunit 4)
- FLG2 (filaggrin 2)
- CFTR (CF transmembrane conductance regulator)
- CXCL9 (C-X-C motif chemokine ligand 9)
